Compound: AQ-RA 741
Species: Homo sapiens
Database: DGIdb

Targets (5):
- CHRM1 (cholinergic receptor muscarinic 1): inhibitor; GuideToPharmacology
- CHRM2 (cholinergic receptor muscarinic 2): inhibitor; GuideToPharmacology
- CHRM3 (cholinergic receptor muscarinic 3): inhibitor; GuideToPharmacology
- CHRM4 (cholinergic receptor muscarinic 4): inhibitor; GuideToPharmacology
- CHRM5 (cholinergic receptor muscarinic 5): inhibitor; GuideToPharmacology
